impaired acrosome reaction
Mus musculus, Mouse Genome Informatics, Mammalian Phenotype annotations of single-gene genotypes

reduced ability or inability to execute the cellular exocytosis of a single, anterior secretory granule following a sperm's attachment to the zona pellucida surrounding an oocyte

Identifier: MP:0004542
Parent terms: is a impaired fertilization; is a abnormal acrosome reaction

Genes whose perturbation gives this phenotype (39):
- 4930590J08Rik (RIKEN cDNA 4930590J08 gene): 4930590J08Rik<em1Qsh>/4930590J08Rik<em1Qsh> PMID:36331537
- Arrdc5 (arrestin domain containing 5): Arrdc5<em1Oat>/Arrdc5<em1Oat> PMID:37069147
- Atp8b3 (ATPase, class I, type 8B, member 3): Atp8b3<tm1Gar>/Atp8b3<tm1Gar> PMID:14975727
- B4galt1 (UDP-Gal:betaGlcNAc beta 1,4- galactosyltransferase, polypeptide 1): B4galt1<tm1Shur>/B4galt1<tm1Shur> PMID:9374408; B4galt1<tm2Shur>/B4galt1<tm2Shur> PMID:9374408
- Ccdc87 (coiled-coil domain containing 87): Ccdc87<tm1(KOMP)Vlcg>/Ccdc87<tm1(KOMP)Vlcg> PMID:29733332
- Cplx1 (complexin 1): Cplx1<tm2Bros>/Cplx1<tm2Bros> PMID:17692307
- Crisp2 (cysteine-rich secretory protein 2): Crisp2<tm1a(KOMP)Mbp>/Crisp2<tm1a(KOMP)Mbp> PMID:30759213
- Crisp4 (cysteine-rich secretory protein 4): Crisp4<tm1.2Mkob>/Crisp4<tm1.2Mkob> PMID:21482758
- Cst8 (cystatin 8 (cystatin-related epididymal spermatogenic)): Cst8<tm1Itl>/Cst8<tm1Itl> PMID:20811015
- Cylc1 (cylicin, basic protein of sperm head cytoskeleton 1): Cylc1<em1Chnsr>/Y PMID:38573307
- Emc10 (ER membrane protein complex subunit 10): Emc10<tm1.2Smoc>/Emc10<tm1.2Smoc> PMID:29659949
- Eqtn (equatorin, sperm acrosome associated): Eqtn<tm1Gar>/Eqtn<tm1Gar> PMID:24480441
- Fer1l5 (fer-1 like family member 5): Fer1l5<tm1Osb>/Fer1l5<tm1Osb> PMID:36696506
- Fyn (Fyn proto-oncogene, Src family tyrosine kinase): Fyn<tm1Sor>/Fyn<tm1Sor> PMID:21918125
- Garin1b (golgi associated RAB2 interactor 1B): Garin1b<em1Osb>/Garin1b<em1Osb> PMID:34714330
- Glipr1l1 (GLI pathogenesis-related 1 like 1): Glipr1l1<em1Mkob>/Glipr1l1<em1Mkob> PMID:31672133
- Glra1 (glycine receptor, alpha 1 subunit): Glra1<spd>/Glra1<spd> PMID:11076688; Glra1<spd>/Glra1<+> PMID:11076688
- Glrb (glycine receptor, beta subunit): Glrb<spa>/Glrb<spa> PMID:11076688; Glrb<spa>/Glrb<+> PMID:11076688
- Iftap (intraflagellar transport associated protein): Iftap<tm1b(KOMP)Wtsi>/Iftap<tm1b(KOMP)Wtsi> PMID:30521625
- Iqcf1 (IQ motif containing F1): Iqcf1<em1Zdq>/Iqcf1<em1Zdq> PMID:25380116
- Kcnu1 (potassium channel, subfamily U, member 1): Kcnu1<tm1Cmsa>/Kcnu1<tm1Cmsa> PMID:20138882
- Kpna4 (karyopherin subunit alpha 4): Kpna4<tm1Maoka>/Kpna4<tm1Maoka> PMID:33058343
- Mtmr14 (myotubularin related protein 14): Mtmr14<tm1Ckq>/Mtmr14<tm1Ckq> PMID:30412589
- Nectin2 (nectin cell adhesion molecule 2): Nectin2<tm1Smu>/Nectin2<tm1Smu> PMID:12801998
- Oaz3 (ornithine decarboxylase antizyme 3): Oaz3<tm1Htan>/Oaz3<tm1Htan> PMID:19893612
- Odf1 (outer dense fiber of sperm tails 1): Odf1<tm1Shf>/Odf1<tm1Shf> PMID:22037768
- Pfn3 (profilin 3): Pfn3<em1Hsc>/Pfn3<em1Hsc> PMID:34869336; Pfn3<em2Hsc>/Pfn3<em2Hsc> PMID:34869336; Pfn3<em3Hsc>/Pfn3<em3Hsc> PMID:34869336
- Pfn4 (profilin family, member 4): Pfn4<em1Hsc>/Pfn4<em1Hsc> PMID:35950913; Pfn4<em2Hsc>/Pfn4<em2Hsc> PMID:35950913
- Plcd4 (phospholipase C, delta 4): Plcd4<tm1Kfu>/Plcd4<tm1Kfu> PMID:11340203
- Prnd (prion like protein doppel): Prnd<tm1Dwm>/Prnd<tm1Dwm> PMID:15161660; Prnp/Prnd<tm1Dwm>/Prnp/Prnd<tm1Dwm> PMID:15161660
- Prnp (prion protein): Prnp/Prnd<tm1Dwm>/Prnp/Prnd<tm1Dwm> PMID:15161660
- Prss21 (serine protease 21): Prss21<tm1Tba>/Prss21<tm1Tba> PMID:18754795
- Reep6 (receptor accessory protein 6): Reep6<em2Ruch>/Reep6<em2Ruch> PMID:32101290
- Slc26a8 (solute carrier family 26, member 8): Slc26a8<tm1Ggac>/Slc26a8<tm1Ggac> PMID:17517695
- Smcp (sperm mitochondria-associated cysteine-rich protein): Smcp<tm1Wen>/Smcp<tm1Wen> PMID:11940662
- Spem2 (SPEM family member 2): Spem2<em1Smoc>/Spem2<em1Smoc> PMID:38421455
- Taldo1 (transaldolase 1): Taldo1<tm1Perl>/Taldo1<tm1Perl> PMID:17003133; Taldo1<tm1Perl>/Taldo1<+> PMID:17003133
- Tmprss12 (transmembrane (C-terminal) protease, serine 12): Tmprss12<em1Huizh>/Tmprss12<em1Huizh> PMID:35547804
- Zdhhc19 (zinc finger, DHHC domain containing 19): Zdhhc19<em1Cya>/Zdhhc19<em1Cya> PMID:34445597
